Occult chronic type B viral hepatitis
Homo sapiens, DisGeNET, all sources

UMLS: C4075603
Class: Disease or Syndrome

Score below 0.1, mostly text-mined (13):
- BRD2 (bromodomain containing 2)
- MS4A1 (membrane spanning 4-domains A1)
- HLA-DPA1 (major histocompatibility complex, class II, DP alpha 1)
- HLA-DPB1 (major histocompatibility complex, class II, DP beta 1)
- IFNG (interferon gamma)
- IL10 (interleukin 10)
- CXCL12 (C-X-C motif chemokine ligand 12)
- TBX1 (T-box transcription factor 1)
- VDR (vitamin D receptor)
- FARP2 (FERM, ARH/RhoGEF and pleckstrin domain protein 2)
- KRT20 (keratin 20)
- KIDINS220 (kinase D interacting substrate 220)
- IFNL3 (interferon lambda 3)
